microRNA set: regulation of nucleus size (GO:0097298)
Species: Homo sapiens
Database: miEAA, GO Annotations indirect mature

microRNAs (38):
hsa-miR-382-3p, hsa-miR-500a-3p, hsa-miR-3689d, hsa-miR-3160-3p, hsa-miR-1-3p, hsa-miR-5186, hsa-miR-367-3p, hsa-miR-92a-3p, hsa-miR-6880-5p, hsa-miR-4486, hsa-miR-302f, hsa-miR-6840-3p, hsa-miR-6516-5p, hsa-miR-32-5p, hsa-miR-665, hsa-miR-219b-3p, hsa-miR-455-3p, hsa-miR-218-5p, hsa-miR-6086, hsa-miR-363-3p, hsa-miR-377-5p, hsa-miR-25-3p, hsa-miR-6757-3p, hsa-miR-6499-3p, hsa-miR-4487,
hsa-miR-6851-5p, hsa-miR-6134, hsa-miR-7703, hsa-miR-4793-3p, hsa-miR-6729-5p, hsa-miR-4649-5p, hsa-miR-92b-3p, hsa-miR-193b-3p, hsa-miR-558, hsa-miR-29b-3p, hsa-miR-767-5p, hsa-miR-1228-3p, hsa-miR-7847-3p
